Pathway: S-adenosylmethionine biosynthesis
Species: Mus musculus
Database: PANTHER Pathway, Enrichment Map gene sets
Identifier: P02773
Note: members projected from human orthologs

Genes (3):
Mtr, Mat2a, Mat1a
